Organism: Danio rerio
Source: ZFIN single-gene phenotypes, by affected structure or process
Aspect: biological process

Genes whose perturbation gives this phenotype (3):
- hand2 (heart and neural crest derivatives expressed 2): (disrupted) AB + MO2-hand2 ZDB-PUB-090720-3
- atp1a1a.1 (ATPase Na+/K+ transporting subunit alpha 1a, tandem duplicate 1): (disrupted) WT + MO2-atp1a1a.1 + MO4-tp53 ZDB-PUB-120105-83; (disrupted) WT + MO1-atp1a1a.1 + MO4-tp53 ZDB-PUB-120105-83; (delayed) atp1a1a.1<m883/m883>; twu34Tg ZDB-PUB-120105-83
- spaw (southpaw): (decreased process quality) twu34Tg + MO1-spaw ZDB-PUB-130405-5

Phenotype: embryonic heart tube elongation
The developmental growth that results in the increase in length of the embryonic heart tube. The embryonic heart tube is an epithelial tube that will give rise to the mature heart.
Identifier: GO:0036306
Parent terms: is a animal gross anatomical part developmental process; part of embryonic heart tube development
